Phosphofructokinase 2 (PFK2)
Therapeutic Target Database, clinical trial target



Drugs by highest clinical status
Phase 2: INGAP peptide (modulator)
